Organism: Rattus norvegicus
Source: Rat Genome Database disease ontology annotations
Evidence codes: ISO sequence orthology

Genes annotated directly (1):
- Slc25a3 (solute carrier family 25 member 3): ISO from CTD; ISO from OMIM; ISO from ClinVar PMID:17576681

Disease: Mitochondrial Phosphate Carrier Deficiency
Identifier: DOID:9006387
Synonyms: CARDIOMYOPATHY-HYPOTONIA-LACTIC ACIDOSIS SYNDROME; MPCD; neonatal hypertrophic cardiomyopathy, respiratory insufficiency, hypotonia, and lactic acidosis; SLC25A3-RELATED CONDITION
Parent terms: is a mitochondrial metabolism disease
